Organism: Homo sapiens
Source: miEAA, miRTarBase mature

microRNAs (1):
- hsa-miR-128-3p

microRNA set: AZGP1
